Factor: ZNF671 (zinc finger protein 671)
Species: Homo sapiens
Database: ChIP-Atlas target genes
Method: ChIP-seq peaks within 5 kb of the transcription start site, averaged over public experiments; at most 1,000 genes are listed

Genes ranked by mean peak score (493):
MTRNR2L1, WDR74, NPAS4, ZC3H10, RPL41, TMEM107, POLDIP3, DNAJB4, PTPN6, C12orf57, GSTA4, H2BC4, H2AC6, H4C11, POU2F3, H4C8, H2BC5, H1-4, DUX4, RPS11, RPL13A, H2BC12, H2AC12, SIRT4, FRG2C,
H2BC11, H2AC11, RCC1, H4C6, GTPBP6, VPS52, RPS18, B3GALT4, SLC3A2, MSH4, H2AC16, H1-5, NKX1-1, H2BC8, H2AC8, H4C16, H2AJ, H4C5, H2AZ1, DNAJB14, HTR5A, PDE4A, FRG2, H1-3, NAT10,
RAD23A, UBC, SNAPC5, H2BC15, H2AC15, KRABD2, RPL17-C18orf32, RPL17, C18orf32, H1-2, MTRNR2L2, MSH3, DHFR, COPS6, TUBB, LOC102724652, CRYAA, H4C9, H3C15, H3C14, H2AC19, H2AC18, P4HB, SCAMP3, SPHK2,
RPL18, SACK1E, UBE2M, MPDU1, LOC100996842, CHMP2A, CD68, H2BC21, H2AC21, H2AC20, RPL10, H4C2, H3C2, H2AC4, PEX39, VEZF1, SYCE2, TAF1D, BKGD, H4C12, PPIA, H4C3, H1-6, RPS2, NDUFB10,
PARP2, CCN1, UBE3C, SUMF2, RPS29, SMIM29, EGR1, SLC35B2, H4C1, TTI2, H3C6, CPLX2, POLG2, HBQ1, HBA1, FAM24A, DAPK3, XKR7, OSGIN1, H3C12, H2BC17, H2AC17, IQSEC3, RPS23, ATP6AP1L,
MRPS18B, SCFD1, SCRIB, TMEM230, SPAAR, RPL13, H3C10, H2BC13, H2AC13, TTYH2, RAB37, PGP, BRICD5, H4C13, H3C11, SETD5, CALM1, H3C13, H2BC18, RPS6, H4C4, H2BC6, MTRNR2L8, RPLP2, H2BC14,
H2AC14, INSM2, H3C7, H2BC9, KIF27, NKIRAS1, CCDC97, CCDC138, NOLC1, DNAJC9, MYL6, COL23A1, RPS13, ANKLE2, CHD2, CD79A, TPM1, ENOSF1, RNF225, YPEL4, PHF23, DVL2, RPS28, NDUFA7, ID3,
RPL15, FAM53C, CDC25C, AFF1, HNRNPA3, BMAL1, ATF4, DNAJC25-GNG10, DNAJC25, SYNRG, STAP2, MPND, ALKBH3, CDON, STX18, SLC35A2, TLCD1, NEK8, DHRS11, MKNK2, TULP3, SECISBP2, FCHSD2, RPL5, RPL36A-HNRNPH2,
RPL36A, BTK, WDR36, HEXIM1, CABIN1, PSMG1, MDC1, ZNF34, TOB2, RPL8, ZFP37, PYGO2, OPRM1, LOC101928120, H4C7, DOLPP1, KLF7, GRAMD2A, PNPLA2, H4C15, H4C14, GOLGA6D, AP2A2, GCN1, ZBTB37,
TBK1, PBLD, HNRNPH3, GTF2H2C_2, GTF2H2C, EEF1A1, AGO3, UBE2D3, MTHFD2, CISD2, VTI1B, INTS6, LCN8, LSR, SRSF7, POLR3E, MYEF2, CTXN2, H2AX, ACSL3, TPD52L1, TFRC, NXF1, MPV17, ELAVL3,
TNFRSF12A, THOC6, RBMX, HCFC1R1, GADD45G, CYRIB, CSKMT, C11orf98, BAZ2A, LMLN, DRC9, H3C8, H2BC10, TPGS2, FAM174C, CPT1C, ADM5, USP17L21, USP17L20, USP17L18, USP17L12, USP17L11, RPF1, PFKFB3, AKAP8,
RMI1, PRLHR, HNRNPK, ZBTB9, SMN2, SMN1, ARL6IP1, HSP90AB1, EIF4A1, RNF220, RBM14-RBM4, RBM14, EXT1, SAV1, MOV10, GLUL, ARHGAP4, ADK, MTMR7, MRPS31, GPR137, TRIP4, SLC38A2, MATR3, FBXO22,
EXOSC6, CNOT1, CAP1, ZNF425, ZNF398, LIMS1, FBXW9, CIRBP, RABIF, ITFG2, CLPB, CHGB, CABCOCO1, AARS2, USP34, KLHL12, CHAC1, C5orf24, TMEM168, VPS28, PHF1, FSTL5, BCAR1, THAP5, SLCO1A2,
NR1D2, IMPDH2, DNAJB9, CPPED1, ABCA3, SEC31A, NRAS, BCAP29, H3C4, H2BC7, H2AC7, ZNF331, MYLIP, ARID4A, PWP2, PMAIP1, LOC102724159, FUS, CD320, CCDC80, SLC35E2B, EIF1, PREX2, MTF2, CALM2,
ARHGEF5, MCOLN1, POFUT4, ELAPOR2, DNMT3A, COX18, ACTB, KMT2E, HNRNPA2B1, CBX3, RAB11A, HNRNPAB, FEM1C, CHEK1, AP3M2, ALG1, YWHAZ, RPL23, ECI1, TRA2B, D2HGDH, ZBTB11, VARS1, USP9X, UBE2E3,
SERINC4, HYPK, WDR38, RPL35, KDM4A, DDX5, ZNF850, PLD6, NUDCD2, HMMR, POMZP3, NUF2, LUC7L2, FMC1-LUC7L2, FMC1, EIF4A2, BCLAF1, SGSM3, POLR2M, MED23, JUND, GTF2IRD2B, GET4, MYADM, FASTKD4,
SNRPE, MAZ, GPHRA, STX10, IER2, FBF1, PTRHD1, MARCHF4, E2F6, CUL7, CHD8, CENPO, BOLL, WDR89, PFDN5, MYG1, GSTO2, ARHGAP28, ZNF43, TTC33, SNAPIN, SNAPC4, DNAH10, UCKL1, DYRK1B,
CD24, MTF1, TM7SF2, STAG1, SETDB2, SCG5, NASP, ING3, DHDDS, CXorf38, CELSR3, CAB39L, TAOK3, SUDS3, PKN3, LENG9, HDAC4, CCDC34, TM9SF4, SLC39A1, NGDN, NANOS1, JMJD1C, CRTC2, ZNF644,
CALHM6, SRA1, FOXN3, SLC25A24, CPXM1, STAU2, RPLP1, HIP1, HECW2, RSPH4A, POLE4, MORF4L1, LSM6, COX7C, NDST2, RHOF, PTPN14, ING5, RBM3, UNK, IPO11, GSK3B, TARS3, GNG3, EDC4,
BSCL2, ZNF587, TAF9, RAD17, AK6, CRLS1, PRPF40A, ARL6IP6, MND1, ITGB5, ABCA7, SLC25A11, RNF167, PFN1, ZFAND6, SFT2D3, PA2G4, UFSP1
